# PD228384

Organism: Homo sapiens
Source: Probes & Drugs

Targets (9):
- ALDH1A1 (aldehyde dehydrogenase 1 family member A1): biochemical pActivity 5.25
- FBXO3 (F-box protein 3): biochemical pActivity 4.7
- FFP: biochemical pActivity 6.0
- KMT2A (lysine methyltransferase 2A): biochemical pActivity 4.72
- L3MBTL1 (L3MBTL histone methyl-lysine binding protein 1): biochemical pActivity 4.4
- MAPK1 (mitogen-activated protein kinase 1): biochemical pActivity 4.45
- MAPT (microtubule associated protein tau): biochemical pActivity 4.85
- MEN1 (menin 1): biochemical pActivity 4.72
- POLB (DNA polymerase beta): biochemical pActivity 4.3
